Organism: Homo sapiens
Source: Harmonizome dataset Pathway Commons Protein-Protein Interactions
Set type: interacting protein
Association: protein-protein associations from low-throughput or high-throughput protein-protein interaction data
Measurement: association by data aggregation

Genes (102):
- CCDC127 (coiled-coil domain containing 127)
- EPS15 (epidermal growth factor receptor pathway substrate 15)
- TOM1L2 (target of myb1 like 2 membrane trafficking protein)
- PSMD8 (proteasome 26S subunit, non-ATPase 8)
- STAMBPL1 (STAM binding protein like 1)
- PSMD10 (proteasome 26S subunit, non-ATPase 10)
- UBAC1 (UBA domain containing 1)
- UBE2D1 (ubiquitin conjugating enzyme E2 D1)
- PSMD2 (proteasome 26S subunit ubiquitin receptor, non-ATPase 2)
- HERC2 (HECT and RLD domain containing E3 ubiquitin protein ligase 2)
- USP14 (ubiquitin specific peptidase 14)
- DCUN1D1 (defective in cullin neddylation 1 domain containing 1)
- UBC (ubiquitin C)
- STAT1 (signal transducer and activator of transcription 1)
- TBK1 (TANK binding kinase 1)
- UBE2E3 (ubiquitin conjugating enzyme E2 E3)
- NEDD4 (NEDD4 E3 ubiquitin protein ligase)
- STAMBP (STAM binding protein)
- EPN2 (epsin 2)
- UBE2D3 (ubiquitin conjugating enzyme E2 D3)
- UBE2V2 (ubiquitin conjugating enzyme E2 V2)
- USP7 (ubiquitin specific peptidase 7)
- UBE2E1 (ubiquitin conjugating enzyme E2 E1)
- PTPRC (protein tyrosine phosphatase receptor type C)
- ZFYVE9 (zinc finger FYVE-type containing 9)
- PSMD11 (proteasome 26S subunit, non-ATPase 11)
- RNF168 (ring finger protein 168)
- ANKRD13A (ankyrin repeat domain 13A)
- TNIP1 (TNFAIP3 interacting protein 1)
- PSMD14 (proteasome 26S subunit, non-ATPase 14)
- ERCC6 (ERCC excision repair 6, chromatin remodeling factor)
- UBE2D2 (ubiquitin conjugating enzyme E2 D2)
- PSMD4 (proteasome 26S subunit ubiquitin receptor, non-ATPase 4)
- AP2B1 (adaptor related protein complex 2 subunit beta 1)
- GTF2H1 (general transcription factor IIH subunit 1)
- PSMD13 (proteasome 26S subunit, non-ATPase 13)
- UBE2V1 (ubiquitin conjugating enzyme E2 V1)
- UBE2U (ubiquitin conjugating enzyme E2 U)
- CSNK2A1 (casein kinase 2 alpha 1)
- PSMD3 (proteasome 26S subunit, non-ATPase 3)
- ITCH (itchy E3 ubiquitin protein ligase)
- PSMD12 (proteasome 26S subunit, non-ATPase 12)
- SDCBP (syndecan binding protein)
- ASCC2 (activating signal cointegrator 1 complex subunit 2)
- UBQLN4 (ubiquilin 4)
- RABGEF1 (RAB guanine nucleotide exchange factor 1)
- EPN1 (epsin 1)
- HUWE1 (HECT, UBA and WWE domain containing E3 ubiquitin protein ligase 1)
- NEDD4L (NEDD4 like E3 ubiquitin protein ligase)
- APP (amyloid beta precursor protein)
- GGA3 (golgi associated, gamma adaptin ear containing, ARF binding protein 3)
- ANKRD28 (ankyrin repeat domain 28)
- SNRNP70 (small nuclear ribonucleoprotein U1 subunit 70)
- WWP1 (WW domain containing E3 ubiquitin protein ligase 1)
- USP2 (ubiquitin specific peptidase 2)
- WWP2 (WW domain containing E3 ubiquitin protein ligase 2)
- ZFYVE16 (zinc finger FYVE-type containing 16)
- AP2M1 (adaptor related protein complex 2 subunit mu 1)
- UBE2D4 (ubiquitin conjugating enzyme E2 D4)
- HERC1 (HECT and RLD domain containing E3 ubiquitin protein ligase family member 1)
- RNF216 (ring finger protein 216)
- POLI (DNA polymerase iota)
- UBE2N (ubiquitin conjugating enzyme E2 N)
- UBA52 (ubiquitin A-52 residue ribosomal protein fusion product 1)
- AP2S1 (adaptor related protein complex 2 subunit sigma 1)
- ZNF350 (zinc finger protein 350)
- KHNYN (KH and NYN domain containing)
- RPS27A (ribosomal protein S27a)
- CALCOCO2 (calcium binding and coiled-coil domain 2)
- STAM2 (signal transducing adaptor molecule 2)
- UBQLN2 (ubiquilin 2)
- UBE2O (ubiquitin conjugating enzyme E2 O)
- USP5 (ubiquitin specific peptidase 5)
- TNFAIP3 (TNF alpha induced protein 3)
- UBE2E2 (ubiquitin conjugating enzyme E2 E2)
- GTF2H4 (general transcription factor IIH subunit 4)
- IKBKG (inhibitor of nuclear factor kappa B kinase regulatory subunit gamma)
- SMAD4 (SMAD family member 4)
- SMURF2 (SMAD specific E3 ubiquitin protein ligase 2)
- MYO6 (myosin VI)
- PSMD7 (proteasome 26S subunit, non-ATPase 7)
- UBB (ubiquitin B)
- RIPK1 (receptor interacting serine/threonine kinase 1)
- EPN3 (epsin 3)
- PSMD5 (proteasome 26S subunit, non-ATPase 5)
- YWHAQ (tyrosine 3-monooxygenase/tryptophan 5-monooxygenase activation protein theta)
- TAX1BP1 (Tax1 binding protein 1)
- CBLB (Cbl proto-oncogene B)
- SMURF1 (SMAD specific E3 ubiquitin protein ligase 1)
- PSMD1 (proteasome 26S subunit, non-ATPase 1)
- QARS
- GGA1 (golgi associated, gamma adaptin ear containing, ARF binding protein 1)
- OPTN (optineurin)
- PDCD6IP (programmed cell death 6 interacting protein)
- AKT1 (AKT serine/threonine kinase 1)
- IKBKE (inhibitor of nuclear factor kappa B kinase subunit epsilon)
- HGS (hepatocyte growth factor-regulated tyrosine kinase substrate)
- AP2A1 (adaptor related protein complex 2 subunit alpha 1)
- SPRTN (SprT-like N-terminal domain)
- PSMD6 (proteasome 26S subunit, non-ATPase 6)
- CSNK2B (casein kinase 2 beta)
- AUP1 (AUP1 lipid droplet regulating VLDL assembly factor)

Gene list: RNF11
ring finger protein 11. The protein encoded by this gene contains a RING-H2 finger motif, which is known to be important for protein-protein interactions. The expression of this gene has been shown to be induced by mutant RET proteins (MEN2A/MEN2B). The germline mutations in RET gene are known to be responsible for the development of multiple endocrine neoplasia (MEN). [provided by RefSeq, Jul 2008] (NCBI Entrez Gene Database, 26994)
Link: http://www.ncbi.nlm.nih.gov/gene/26994
